Organism: Danio rerio
Source: Gene Ontology annotations
Aspect: molecular function
Evidence codes: IBA biological aspect of ancestor; IDA direct assay

Genes annotated directly (3):
- tatdn1 (TatD DNase domain containing 1): enables, IDA PMID:23187801
- dnase1l1: enables, IBA
- dicer1 (dicer 1, ribonuclease III): enables, IBA

GO term: deoxyribonuclease I activity
Catalysis of the endonucleolytic cleavage of DNA to 5'-phosphodinucleotide and 5'-phosphooligonucleotide end products.
Identifier: GO:0004530
Parent terms: is a DNA endonuclease activity, producing 5'-phosphomonoesters
